Organism: Homo sapiens
Source: Enrichr library BioPlex 2017
Set type: proteins that physically interact with the named protein or belong to its complex
Resource: http://bioplex.hms.harvard.edu/

Genes (25):
- MRM2 (mitochondrial rRNA methyltransferase 2)
- LARS2 (leucyl-tRNA synthetase 2, mitochondrial)
- TAFAZZIN (tafazzin, phospholipid-lysophospholipid transacylase)
- NIPSNAP3A (nipsnap homolog 3A)
- RPUSD3 (RNA pseudouridine synthase D3)
- BCKDK (branched chain keto acid dehydrogenase kinase)
- SIRT3 (sirtuin 3)
- TUBA4A (tubulin alpha 4a)
- NUDT19 (nudix hydrolase 19)
- ZNRD2 (zinc ribbon domain containing 2)
- POLG (DNA polymerase gamma, catalytic subunit)
- FPGS (folylpolyglutamate synthase)
- CLPX (caseinolytic mitochondrial matrix peptidase chaperone subunit X)
- ISOC2 (isochorismatase domain containing 2)
- GTPBP8 (GTP binding protein 8)
- PRORP (protein only RNase P catalytic subunit)
- PDPR (pyruvate dehydrogenase phosphatase regulatory subunit)
- ACSF2 (acyl-CoA synthetase family member 2)
- MTNAP1 (mitochondrial nucleoid associated protein 1)
- SLC25A20 (solute carrier family 25 member 20)
- BCAT2 (branched chain amino acid transaminase 2)
- NARS2 (asparaginyl-tRNA synthetase 2, mitochondrial)
- FECH (ferrochelatase)
- TOP3A (DNA topoisomerase III alpha)
- FDXR (ferredoxin reductase)

Set: NIT1
